Set: HP_MEDULLARY_THYROID_CARCINOMA
Species: Homo sapiens
Database: MSigDB 2026.2.Hs, Human Phenotype Ontology
Description: Medullary thyroid carcinoma. The presence of a medullary carcinoma of the thyroid gland. [https://orcid.org/0000-0002-0736-9199]
Exact source: HP:0002865

Members (5):
NF1, FLCN, RET, PRDM10, NTRK1
